Disease: basaloid squamous cell carcinoma
Species: Mus musculus
Database: Alliance of Genome Resources disease annotations
Description: A squamous cell carcinoma that has a solid, closely packed growth of cells with hyperchromatic nuclei, scant cytoplasm, small cystic spaces, and foci of necrosis. It has overlying squamous dysplasia, rare foci of overt keratinization, and/or coexistent keratinizing squamous cell carcinoma.
Identifier: DOID:5522
Synonyms: Basaloid carcinoma
Parent terms: is a squamous cell carcinoma; is a basal cell carcinoma
Evidence codes: IEA electronic annotation

Associated genes (1):
- Ptch1 (patched 1): implicated via orthology, IEA based on PTCH1 (Hsa)
